# HOXA13 (homeobox A13)

Organism: Homo sapiens
Source: ChEA3 tissue library, all tissues
Content: genes co-expressed with the factor in samples of this tissue

Co-expressed genes (300):
RPS2P41, LETM1P2, HOXA11, MORF4L1P5, HOXA10, TBX3, ADAMTS1, IRS4, BRD2, UBE3C, FOXC1, MKX, USP53, SSTR1, ZNF703, RP6-24A23.6, CYCSP10, PABPC4L, OXTR, OR7A19P, CITED2, KLHL15, HOXA9, TAS2R31, RP4-612C19.1,
ZNF572, TRGV9, IFNA1, SRSF6, ZNF16, MYLK, DKK1, DSEL, SHROOM3, AR, DHX9, SIM2, TFAP2A, TRAPPC10, HOXD10, ASB14, SERAC1, TTLL12, BCOR, LMO7, TWIST1, CCDC71L, ALX1, GOLGA2P7, HERC4,
RP11-684B2.3, SON, PSG5, EXT1, KLK2, ANKRD30BL, BLZF2P, MAZ, PCDH18, FEZ2, TBX5, KMT2D, CWH43, PROKR2, SPEN, ARMC9, DOCK1, SMAD6, URB1, PDE1C, RPSAP52, RP11-115A14.1, DUSP7, RP11-708L7.7, NCAPD3,
NFAT5, ACACA, WDR3, ICMT, NKX3-1, HOXC11, UCK2, TICRR, CDKN2A, HOXD13, PRPF8, ZNF503, TANC2, NTF3, HOXD11, HOXB13, MYBBP1A, PWP2, GCN1, S1PR3, WNT5A, IRAK1, ACP3, TBC1D13, SRCAP,
EIF4G1, WIZ, EDEM1, HEATR6, GLT8D2, HOXB6, SIX4, GEMIN4, KRT18P34, HNRNPUL1, ZNF507, TRRAP, MED14, PCNX3, TWIST2, SAMD11, RBMS3, HDLBP, ZNF629, ISL2, SLC38A2, SP3, TAS2R42, HOXA5, URB2,
TRIB1, HUWE1, CALD1, MNX1, FNDC3A, NUFIP2, TRA2B, MYOF, TEAD1, COBLL1, ZNF282, HCFC1, PRRC2A, RP5-862P8.2, CH17-39B16.5, BORA, WNT2, MTCO1P28, GTF2IRD1, ANKLE2, SNAI2, HOXC4, ABHD16B, ZNF224, FAM149A,
NRP1, ATP8B1, CDK15, SF3B3, EVC, GTF3C1, AKT1S1, MAB21L1, OSR2, TMPRSS2, HNRNPL, SNX8, SLC38A11, TRIM69, ZNF598, TDRD1, CDT1, TNFRSF11B, RBM15, FMN2, SOCS5, PCDHB18P, RAI1, UBA2, PRKDC,
ZFAND3, SCML1, DGKH, SEC16A, LRP3, BAG2, RP11-340E6.1, CPSF1P1, LINC02693, NUP133, SIX1, WDR62, HOXB9, ZNF623, EEF2, IRF2BP1, GRAMD2B, PRR16, RNF40, CANT1, HOXA6, RP1-168P16.3, RP11-575G13.2, FASN, PGAM5,
HNRNPU, TBX18, TRIO, ZBED6, SIPA1L3, H2AX, EIF2S3, PARVA, DDR2, SPRED2, PPRC1, MKI67, MTOR, SPON2, PTPN14, SETD1B, LRRC59, TBC1D26, ARHGAP29, ANKRD52, KRT18P29, FRMD6, NSD1, SETD7, TBX4,
RGP1, CAPN15, SLC1A5, SLC7A1, ATAD3A, EYA4, MEPCE, MTA1, LAYN, MT-ND5, NUP205, SH3GL3, UBR4, POLR2J3, SLC25A10, CSNK1E, SKI, DDIT3, MGAT5, HOXD9, METAP1D, FAM199X, CCN1, DROSHA, HERC2,
NPAS1, LRRC45, MYO1C, ALYREF, KHSRP, ZNF768, SHLD2, PCDH10, AHRR, UACA, DOP1B, SMC1A, RASL10B, METTL6, FOXA1, FLNB, TBX15, TANC1, DHX37, CCDC85C, KCNJ18, ARL17A, CNOT3, DIDO1, NKX2-4,
TLCD3A, SLC9A2, CLMP, SLC45A3, SAPCD2, AMOTL1, TCOF1, KIF7, PRAC1, U2AF2, ZMYND19, NOC2L, CEMIP, CREB3L1, ACTN4, NUMA1, EIF3B, NME2, TRIM11, FBXO38, DDX54, PPP1R10, ESPL1, MGAT4B, MTRNR2L4
